Organism: Macaca mulatta
Source: Gene Ontology annotations
Aspect: cellular component
Evidence codes: IEA electronic annotation

Genes annotated directly (1):
- LSM14A (LSM14A mRNA processing body assembly factor): located in, IEA

GO term: mitochondrial cloud
A prominent mass in the cytoplasm of previtellogenic oocytes. The cloud contains both mitochondria and electron-dense granulofibrillar material (GFM) and is the source of germinal granule material.
Identifier: GO:0032019
Synonyms: Balbiani body
Parent terms: is a intracellular membraneless organelle; part of cytoplasm
